Organism: Homo sapiens
Source: CellMarker 2.0
Tissue: Colon
Condition: Colorectal Cancer

Marker genes (1):
- TSPAN6 (tetraspanin 6): experiment (PMID 34521767)

Cell type: Cancer cell, Colon, Colorectal Cancer
Cell Ontology: CL:0001064
Papers: Tetraspanin 6 is a regulator of carcinogenesis in colorectal cancer. Proceedings of the National Academy of Sciences of the United States of America 2021 (PMID 34521767)
